leukemia inhibitory factor receptor activity
Macaca mulatta, Gene Ontology annotations

Combining with leukemia inhibitory factor (LIF) and transmitting the signal from one side of the membrane to the other to initiate a change in cell activity.

Identifier: GO:0004923
Synonyms: LIF receptor activity
Parent terms: is a ciliary neurotrophic factor receptor activity
Aspect: molecular function
Evidence codes: IBA biological aspect of ancestor; IEA electronic annotation

Genes annotated directly (2):
- IL6ST (interleukin 6 cytokine family signal transducer): contributes to, IEA
- LIFR (LIF receptor subunit alpha): enables, IBA | contributes to, IEA
